Organism: Homo sapiens
Source: Harmonizome dataset GeneRIF Biological Term Annotations
Set type: biological term
Association: gene-biological term associations from literature-supported statements describing functions of genes
Measurement: association by literature curation

Genes (109):
AKAP13, AKT1, ANXA1, APP, BRIP1, CACNA1E, CBY1, CEBPB, CEBPG, CORO1A, CREB1, CRTC1, CTBP1, CTSC, CXCL8, CYP11A1, DCN, DDIT3, DDR1, DPYD, ERAP1, ESR1, F11, F2, FASLG,
FIZ1, FLT3, FOS, FOXC2, FRMD7, G6PD, GAA, GCH1, GFAP, GNAI1, GP6, HADH, HBG2, HDAC1, HDAC2, HEXA, HFE, HIC1, HLA-DPB1, HNF1A, HTRA1, HTT, IAPP, ING2, JUN,
KAT2B, KCNN4, KRT9, LAP3, LNPEP, LUZP4, LVRN, LY96, LZTS1, MAP3K20, MAPK1, MAPK8, MELK, MLH1, MLLT10, MMP7, MNT, MTOR, MXD1, MYOC, NEK2, NFKB1, NPAS2, NPY, PCSK9,
PEX19, PEX3, PGR, PIK3C3, PLEKHO1, PPARG, PPP1R12B, PRAME, PRDX2, PRKG1, PRSS1, PSEN1, RAD23A, RET, RHEB, RUNX2, SCNN1B, SIK1, SLC3A2, SLC6A15, SLC6A17, SRD5A2, SYT2, TAF1, TBCEL,
TEAD4, TGFB1, TGFBI, TLR4, TNFSF10, TSC22D1, TSC22D3, UROS, VEGFA

Set: leucine
